# Translesion synthesis by POLK

Organism: Homo sapiens
Source: Harmonizome dataset Reactome Pathways 2024
Set type: pathway
Association: protein-pathway associations from curated pathways
Measurement: association by literature curation

Genes (17):
UBB RFC2 RFC5 REV1 RFC1 UBC RFC4 RFC3 PCNA RPS27A POLK UBA52 RPA2 RPA3 REV3L RPA1 MAD2L2

Link: https://reactome.org/PathwayBrowser/#/R-HSA-5655862
